regulation of exocytic insertion of neurotransmitter receptor to postsynaptic membrane
Mus musculus, Gene Ontology annotations

Any process that modulates the frequency, rate or extent of exocytic fusion of neurotransmitter receptor containing vesicles into the postsynaptic membrane.

Identifier: GO:0099145
Parent terms: is a regulation of exocytosis; is a regulation of protein transport; is a regulation of biological quality; is a regulation of receptor localization to synapse; is a regulation of protein localization to cell periphery; is a regulation of protein localization to membrane
Regulates: regulates exocytic insertion of neurotransmitter receptor to postsynaptic membrane
Aspect: biological process
Evidence codes: IDA direct assay; IEP expression pattern; IMP mutant phenotype

Genes annotated directly (2):
- Cplx1 (complexin 1): involved in, IDA (occurs in Schaffer collateral - CA1 synapse) PMID:22284181; IDA (occurs in glutamatergic synapse; occurs in hippocampal formation) PMID:22284181; IMP (occurs in Schaffer collateral - CA1 synapse) PMID:22284181; IMP (occurs in glutamatergic synapse; occurs in hippocampal formation) PMID:22284181
- Epb41l1 (erythrocyte membrane protein band 4.1 like 1): involved in, IDA PMID:19503082; IEP PMID:19503082; IMP PMID:19503082
